response to calcium ion
Mus musculus, Gene Ontology annotations

Any process that results in a change in state or activity of a cell or an organism (in terms of movement, secretion, enzyme production, gene expression, etc.) as a result of a calcium ion stimulus.

Identifier: GO:0051592
Synonyms: response to Ca2+ ion
Parent terms: is a response to metal ion
Child terms with annotated genes: detection of calcium ion (12); cellular response to calcium ion (88)
Aspect: biological process
Evidence codes: IDA direct assay; IEA electronic annotation; IMP mutant phenotype; ISO sequence orthology; ISS sequence or structural similarity

Genes annotated directly (19):
- Allc (allantoicase): acts upstream of or within, IDA PMID:11852104
- Mnat1 (menage a trois 1): acts upstream of or within, IMP (occurs in heart) PMID:17276355
- Slc25a13 (solute carrier family 25 (mitochondrial carrier, adenine nucleotide translocator), member 13): involved in, ISS; IEA; ISO
- Lcn6 (lipocalin 6): acts upstream of or within, IMP (occurs in sperm) PMID:29045572
- P2rx7 (purinergic receptor P2X, ligand-gated ion channel, 7): acts upstream of or within, IDA PMID:15240711; IMP (occurs in granule cell; occurs in cerebellum) PMID:15978588; IMP (occurs in midbrain) PMID:18082965
- Vps54 (VPS54 GARP complex subunit): involved in, IMP PMID:10739637
- Grxcr1 (glutaredoxin, cysteine rich 1): acts upstream of or within, IMP (occurs in cochlea auditory hair cell) PMID:35235570
- Capn3 (calpain 3): involved in, ISS; ISO; IEA
- Pde1c (phosphodiesterase 1C): acts upstream of or within, ISO PMID:7568196
- Tnnt2 (troponin T2, cardiac): involved in, ISS; ISO
- Pdcd6 (programmed cell death 6): involved in, IDA PMID:17214967; IEA; ISO
- Htt (huntingtin): acts upstream of or within, IMP PMID:15935052
- S100a16 (S100 calcium binding protein A16): acts upstream of or within, IDA PMID:17030513
- Cav1 (caveolin 1, caveolae protein): involved in, IDA PMID:19052258
- Ppp3ca (protein phosphatase 3, catalytic subunit, alpha isoform): involved in, ISS; ISO
- Itpka (inositol 1,4,5-trisphosphate 3-kinase A): involved in, ISS; IEA; ISO
- Trpv6 (transient receptor potential cation channel, subfamily V, member 6): involved in, IDA PMID:22878123
- Slc25a12 (solute carrier family 25 (mitochondrial carrier, Aralar), member 12): involved in, ISS; IEA; ISO
- Sucnr1 (succinate receptor 1): acts upstream of or within, IMP (occurs in glomerular endothelial cell) PMID:18535668

Genes annotated directly: involved in, ISO (17):
- Fgg (fibrinogen gamma chain)
- Trpc1 (transient receptor potential cation channel, subfamily C, member 1)
- Pla2g4a (phospholipase A2, group IVA (cytosolic, calcium-dependent))
- Kcnmb1 (potassium large conductance calcium-activated channel, subfamily M, beta member 1)
- Plcd1 (phospholipase C, delta 1)
- Hnrnpd (heterogeneous nuclear ribonucleoprotein D)
- Adam9 (ADAM metallopeptidase domain 9)
- Fga (fibrinogen alpha chain)
- Ep300 (E1A binding protein p300)
- Apobec1 (apolipoprotein B mRNA editing enzyme, catalytic polypeptide 1)
- Kcnma1 (potassium large conductance calcium-activated channel, subfamily M, alpha member 1)
- Anxa5 (annexin A5)
- Pcdh15 (protocadherin 15)
- Syt3 (synaptotagmin III)
- Thbs1 (thrombospondin 1)
- Ttn (titin)
- Egfr (epidermal growth factor receptor)

Genes annotated directly: involved in, ISO; IEA (9):
- Anxa7 (annexin A7)
- Entpd6 (ectonucleoside triphosphate diphosphohydrolase 6)
- Gdi1 (GDP dissociation inhibitor 1)
- Gipr (gastric inhibitory polypeptide receptor)
- Hcn1 (hyperpolarization activated cyclic nucleotide gated potassium channel 1)
- mt-Cytb (cytochrome b, mitochondrial)
- P2rx5 (purinergic receptor P2X, ligand-gated ion channel, 5)
- Ryr2 (ryanodine receptor 2, cardiac)
- Syt1 (synaptotagmin I)

Genes annotated directly: involved in, IEA; ISO (11):
- Ahcyl1 (S-adenosylhomocysteine hydrolase-like 1)
- Anxa11 (annexin A11)
- Calm1 (calmodulin 1)
- Calm2 (calmodulin 2)
- Calm3 (calmodulin 3)
- Fgb (fibrinogen beta chain)
- Homer1 (homer scaffolding protein 1)
- Itpr3 (inositol 1,4,5-triphosphate receptor 3)
- Pef1 (penta-EF hand domain containing 1)
- Sec31a (SEC31 homolog A, COPII coat complex component)
- Trpc3 (transient receptor potential cation channel, subfamily C, member 3)

Genes annotated directly: involved in, IEA (9):
- Aanat (arylalkylamine N-acetyltransferase)
- Amelx (amelogenin, X-linked)
- Cacng2 (calcium channel, voltage-dependent, gamma subunit 2)
- Casr (calcium-sensing receptor)
- Ccnd1 (cyclin D1)
- Dusp1 (dual specificity phosphatase 1)
- Mttp (microsomal triglyceride transfer protein)
- Penk (preproenkephalin)
- Txnip (thioredoxin interacting protein)

Shown not to apply (1):
- D2hgdh (D-2-hydroxyglutarate dehydrogenase): involved in, ISS PMID:15070399

Further genes annotated to more specific terms (89):
- Nrxn1 (neurexin I)
- Itpkc (inositol 1,4,5-trisphosphate 3-kinase C)
- Adcy8 (adenylate cyclase 8)
- Nfatc2 (nuclear factor of activated T cells, cytoplasmic, calcineurin dependent 2)
- Dpep1 (dipeptidase 1)
- Fosb (Fos B proto-oncogene, AP-1 transcription factor subunit)
- Akap5 (A kinase anchor protein 5)
- Abcc9 (ATP-binding cassette, sub-family C member 9)
- Kcnmb4 (potassium large conductance calcium-activated channel, subfamily M, beta member 4)
- Kcnq2 (potassium voltage-gated channel, subfamily Q, member 2)
- Mcoln1 (mucolipin 1)
- Kcnmb3 (potassium large conductance calcium-activated channel, subfamily M, beta member 3)
- Mapt (microtubule-associated protein tau)
- Mef2c (myocyte enhancer factor 2C)
- Jund (jun D proto-oncogene, AP-1 transcription factor subunit)
- Asph (aspartate-beta-hydroxylase)
- Rasa4 (RAS p21 protein activator 4)
- Carf (calcium response factor)
- Plcg2 (phospholipase C, gamma 2)
- Kcnb1 (potassium voltage gated channel, Shab-related subfamily, member 1)
- Eef2k (eukaryotic elongation factor-2 kinase)
- Cpne1 (copine I)
- Edn1 (endothelin 1)
- Ect2 (epithelial cell transforming 2)
- Guca1a (guanylate cyclase activator 1a (retina))
- Acer1 (alkaline ceramidase 1)
- Ryr1 (ryanodine receptor 1, skeletal muscle)
- Calml3 (calmodulin-like 3)
- Smpd1 (sphingomyelin phosphodiesterase 1, acid lysosomal)
- Fos (Fos proto-oncogene, AP-1 transcription factor subunit)
- Ryr3 (ryanodine receptor 3)
- Cpne9 (copine family member IX)
- Prkaa1 (protein kinase, AMP-activated, alpha 1 catalytic subunit)
- Adcy1 (adenylate cyclase 1)
- Slc25a23 (solute carrier family 25 (mitochondrial carrier; phosphate carrier), member 23)
- Trpm2 (transient receptor potential cation channel, subfamily M, member 2)
- Inhbb (inhibin beta-B)
- Tuba1a (tubulin, alpha 1A)
- Cpne7 (copine VII)
- Add1 (adducin 1)
- Smdt1 (single-pass membrane protein with aspartate rich tail 1)
- Crp (C-reactive protein, pentraxin-related)
- Nlgn1 (neuroligin 1)
- Spag16 (sperm associated antigen 16)
- Akt1 (Akt serine/threonine kinase 1)
- Micu3 (mitochondrial calcium uptake family, member 3)
- Lce1d (late cornified envelope 1D)
- Junb (jun B proto-oncogene, AP-1 transcription factor subunit)
- Micu2 (mitochondrial calcium uptake 2)
- Crhbp (corticotropin releasing hormone binding protein)
- Cpne4 (copine IV)
- Rasal1 (RAS protein activator like 1 (GAP1 like))
- Braf (B-Raf proto-oncogene, serine/threonine kinase)
- Itpkb (inositol 1,4,5-trisphosphate 3-kinase B)
- Prkaa2 (protein kinase, AMP-activated, alpha 2 catalytic subunit)
- Pkd2 (polycystin 2, transient receptor potential cation channel)
- Neurod2 (neurogenic differentiation 2)
- Lgmn (legumain)
- Alox5ap (arachidonate 5-lipoxygenase activating protein)
- Stim1 (stromal interaction molecule 1)
- Cpne2 (copine II)
- Iqgap1 (IQ motif containing GTPase activating protein 1)
- Clic4 (chloride intracellular channel 4)
- Kcnh1 (potassium voltage-gated channel, subfamily H (eag-related), member 1)
- Cpne5 (copine V)
- Endog (endonuclease G)
- Wnt5a (WNT family member 5A)
- Ppif (peptidylprolyl isomerase F (cyclophilin F))
- Rasgrp2 (RAS, guanyl releasing protein 2)
- Alox15 (arachidonate 15-lipoxygenase)
- Jun (Jun proto-oncogene, AP-1 transcription factor subunit)
- Wnk1 (WNK lysine deficient protein kinase 1)
- Hpca (hippocalcin)
- Adgrv1 (adhesion G protein-coupled receptor V1)
- Mef2a (myocyte enhancer factor 2A)
- Kcnmb2 (potassium large conductance calcium-activated channel, subfamily M, beta member 2)
- Mylk (myosin, light polypeptide kinase)
- Nfatc3 (nuclear factor of activated T cells, cytoplasmic, calcineurin dependent 3)
- Nfatc1 (nuclear factor of activated T cells, cytoplasmic, calcineurin dependent 1)
- Kcnq3 (potassium voltage-gated channel, subfamily Q, member 3)
- Scn5a (sodium channel, voltage-gated, type V, alpha)
- Ncstn (nicastrin)
- Cpne8 (copine VIII)
- Krt10 (keratin 10)
- Micu1 (mitochondrial calcium uptake 1)
- Slc25a24 (solute carrier family 25 (mitochondrial carrier, phosphate carrier), member 24)
- Cpne3 (copine III)
- Cpne6 (copine VI)
- Chp2 (calcineurin-like EF hand protein 2)
